Organism: Rattus norvegicus
Source: Alliance of Genome Resources disease annotations
Evidence codes: IEA electronic annotation

Associated genes (1):
- Npnt (nephronectin): implicated via orthology, IEA based on Npnt (Mmu)

Disease: bilateral renal aplasia
A renal agenesis that is characterized by the absence of both kidneys at birth.
Identifier: DOID:0080200
Parent terms: is a renal agenesis
